# cellular response to nutrient levels (GO:0031669)

Organism: Caenorhabditis elegans
Source: WormEnrichr library GO Biological Process AutoRIF Predicted zscore
Set type: genes predicted for the term from their co-expression with genes already linked to it

Genes (200):
aakb-1, acs-17, ags-3, ain-1, ain-2, amph-1, apl-1, aqp-10, arf-1, arrd-25, atf-6, atg-18, atg-2, attf-4, B0507.2, B0507.3, B0546.4, bam-2, C02B10.3, C05E11.3, C06A6.2, C16H3.3, C17H11.6, C33D9.6, C56E6.2,
camt-1, cap-1, cap-2, ced-10, ceh-20, cey-1, cnb-1, cst-1, ctn-1, dct-1, dhcr-7, dmd-7, dpy-21, dpy-23, dpy-27, dsh-1, eat-16, EEED8.2, egal-1, egl-44, epc-1, epg-7, epg-9, epn-1, F07H5.4,
F13H10.8, F18C5.10, F19C6.2, F20C5.6, F26F12.3, F32B5.6, F33G12.6, F38B7.3, F41E6.5, F57A8.1, F57G12.1, F58D5.5, F59C12.3, fbxl-1, fkh-7, flcn-1, frm-7, gldi-4, gmeb-1, gnrr-2, gpb-2, gsp-2, hif-1, his-71, hlh-30,
hpk-1, hrpa-2, icl-1, idha-1, iff-2, ist-1, jmjd-3.1, jph-1, K04B12.2, K09F5.6, kin-20, kpc-1, ksr-1, ldb-1, let-526, let-60, let-607, lgg-2, lin-59, lin-66, lit-1, M02E1.1, M03D4.4, M163.1, M60.4,
maea-1, magu-2, mak-2, mef-2, memo-1, mfb-1, mig-10, mig-2, mig-38, miz-1, mml-1, mnk-1, mob-2, mvk-1, ncx-3, ndrr-2, nex-4, nhj-1, nhl-3, nhr-1, nhr-100, nhr-19, nhr-32, nhr-35, nhr-4,
nhr-40, nhr-46, nhr-49, nhr-88, nnt-1, nosr-1, nra-3, nsy-1, obr-3, ogt-1, pdcd-2, pef-1, pes-4, pha-4, pix-1, pkn-1, pmk-1, pmk-3, ppm-2, pptr-1, pqn-53, pqn-62, puf-9, R04E5.8, R10E4.1,
R11F4.1, rab-14, rcan-1, rei-2, rgl-1, rsd-3, rtkn-1, scd-1, sdn-1, sek-1, selt-1.1, skr-19, sma-9, somi-1, spv-1, sqst-1, sucl-1, sup-12, sup-37, syx-3, T01D3.3, T13H5.1, T19C3.4, T19H5.4, T28B8.1,
T28F4.1, toca-1, tpa-1, tps-1, unc-103, unc-108, unc-62, unc-70, unc-73, unc-83, unc-97, vhp-1, W06H8.6, Y15E3A.4, Y41D4A.7, Y44A6C.1, Y54E10BL.3, Y54G2A.11, Y69H2.1, Y71A12B.18, Y97E10AR.1, ZC190.4, ZC443.3, ZK484.3, ztf-13
